Relations of Homo sapiens CIITA in MSigDB transcription factor motif sets, through Pathway Commons

CIITA has its expression controlled by FOXM1; IRF1; ZEB1.